Gene list: Premature Aging MP:0003786
Species: Mus musculus
Database: Enrichr library MGI Mammalian Phenotype Level 4 2024
Set type: genes associated with a phenotype
Resource: http://www.informatics.jax.org/

Genes (31):
- Norad (non-coding RNA activated by DNA damage)
- Hat1 (histone aminotransferase 1)
- Zmpste24 (zinc metallopeptidase, STE24)
- Timm23 (translocase of inner mitochondrial membrane 23)
- Rbm38 (RNA binding motif protein 38)
- Hells (helicase, lymphoid specific)
- Rassf9 (Ras association (RalGDS/AF-6) domain family (N-terminal) member 9)
- Tusc2 (tumor suppressor 2, mitochondrial calcium regulator)
- Efemp1 (epidermal growth factor-containing fibulin-like extracellular matrix protein 1)
- Sirt6 (sirtuin 6)
- Fshr (follicle stimulating hormone receptor)
- Cdc14b (CDC14 cell division cycle 14B)
- Anp32b (acidic nuclear phosphoprotein 32 family member B)
- Pthlh (parathyroid hormone-like peptide)
- Atr (ataxia telangiectasia and Rad3 related)
- Ercc2 (excision repair cross-complementing rodent repair deficiency, complementation group 2)
- Sirt7 (sirtuin 7)
- Stag1 (STAG1 cohesin complex component)
- Lmna (lamin A)
- Trp53 (transformation related protein 53)
- Taco1 (translational activator of mitochondrially encoded cytochrome c oxidase I)
- Rps9 (ribosomal protein S9)
- Arhgap1 (Rho GTPase activating protein 1)
- Bub1b (BUB1B, mitotic checkpoint serine/threonine kinase)
- Polg (polymerase (DNA directed), gamma)
- Sqstm1 (sequestosome 1)
- Kl (klotho)
- Ercc1 (excision repair cross-complementing rodent repair deficiency, complementation group 1)
- Bmal1 (basic helix-loop-helix ARNT like 1)
- Cisd2 (CDGSH iron sulfur domain 2)
- TP63
